receptor regulator activity
Homo sapiens, miEAA, miRPathDB GO Molecular function mature

microRNAs (3):
- hsa-miR-4798-5p
- hsa-miR-335-5p
- hsa-miR-29b-3p
